# deSUMOylase activity

Organism: Homo sapiens
Source: Gene Ontology annotations
Aspect: molecular function
Evidence codes: IBA biological aspect of ancestor; IDA direct assay; IEA electronic annotation; IMP mutant phenotype; ISS sequence or structural similarity

An thiol-dependent isopeptidase activity that cleaves SUMO from a target protein to which it is conjugated.

Genes annotated directly (7):
- DESI1 (desumoylating isopeptidase 1): enables, IEA
- HINT1 (histidine triad nucleotide binding protein 1): enables, IMP PMID:31088288; IEA
- SENP1 (SUMO specific peptidase 1): enables, ISS; IBA; IEA
- SENP2 (SUMO specific peptidase 2): enables, IBA; IEA
- SENP3 (SUMO specific peptidase 3): enables, IMP (has input PELP1; has input SUMO2) PMID:27814492; IDA (has input MRE11) PMID:36050397; IBA
- SENP5 (SUMO specific peptidase 5): enables, IBA
- USPL1 (ubiquitin specific peptidase like 1): enables, IDA PMID:22878415

Identifier: GO:0016929
Synonyms: SUMO-specific isopeptidase activity; SUMO-specific protease activity
Parent terms: is a cysteine-type peptidase activity; is a ubiquitin-like protein peptidase activity
